Organism: Homo sapiens
Source: Probes & Drugs

Targets (7):
- ALDH1A1 (aldehyde dehydrogenase 1 family member A1): biochemical pActivity 4.4
- AMPC: biochemical pActivity 4.05
- APEX1 (apurinic/apyrimidinic endodeoxyribonuclease 1): biochemical pActivity 4.85
- BLM (BLM RecQ like helicase): biochemical pActivity 8.55
- SIGMAR1 (sigma receptor chaperone 1): biochemical pActivity 7.61
- SLC18A3 (solute carrier family 18 member A3): inhibitor; biochemical pActivity 8.55; cellular pActivity 7.31
- TMEM97 (transmembrane protein 97): biochemical pActivity 7.2

Compound: vesamicol
